Organism: Homo sapiens
Source: miEAA, miRTarBase mature

microRNAs (1):
hsa-miR-26b-5p

microRNA set: MAP1LC3C
